Organism: Homo sapiens
Source: Probes & Drugs

Targets (4):
- GAA (alpha glucosidase): biochemical pActivity 4.25
- KDM4E (lysine demethylase 4E): biochemical pActivity 4.55
- LMNA (lamin A/C): biochemical pActivity 4.7
- MAPT (microtubule associated protein tau): biochemical pActivity 4.68

Compound: WAY-388308
